Organism: Homo sapiens
Source: Human Phenotype Ontology gene annotations

Genes with this phenotype in their diseases (5):
- ZMPSTE24 (zinc metallopeptidase STE24): Hutchinson-Gilford progeria syndrome (ORPHA:740, occasional); mandibuloacral dysplasia with type B lipodystrophy (OMIM:608612); restrictive dermopathy 1 (OMIM:275210, 5/5); 1 more
- PDGFRB (platelet derived growth factor receptor beta): acroosteolysis-keloid-like lesions-premature aging syndrome (OMIM:601812, 4/4)
- BANF1 (barrier to autointegration nuclear assembly factor 1): Nestor-Guillermo progeria syndrome (OMIM:614008, 2/2)
- CTSK (cathepsin K): Pycnodysostosis (ORPHA:763, very frequent); pycnodysostosis (OMIM:265800)
- LMNA (lamin A/C): Hutchinson-Gilford progeria syndrome (ORPHA:740, occasional); mandibuloacral dysplasia with type A lipodystrophy (OMIM:248370); Mandibuloacral dysplasia with type A lipodystrophy (ORPHA:90153, very frequent)

Phenotype: Osteolytic defects of the distal phalanges of the hand
Identifier: HP:0009839
Synonyms: Acro-osteolysis of distal phalanges; Acroosteolysis of distal phalanges; Osteolytic defects of the outermost finger bone of the hand
Parent terms: is a Osteolytic defects of the phalanges of the hand; is a Abnormal distal phalanx morphology of finger
